microRNA set: Benzothiazole
Species: Homo sapiens
Database: miEAA, SM2miR mature

microRNAs (1):
hsa-miR-101-5p
